Organism: Rattus norvegicus
Source: miEAA, GO Annotations indirect mature

microRNAs (7):
- rno-let-7d-3p
- rno-miR-200a-3p
- rno-miR-34a-5p
- rno-miR-450a-5p
- rno-miR-7a-5p
- rno-miR-7b
- rno-miR-93-5p

microRNA set: protein-DNA complex (GO:0032993)
